Organism: Caenorhabditis elegans
Source: TFLink, small- and large-scale evidence

Targets (12):
pqn-87, ajm-1, nrde-2, lev-9, twk-5, mom-1, spe-48, sre-23, gcy-33, atad-3, mrck-1, tsp-21

Transcription factor: hmg-4 (FACT complex subunit SSRP1-A)
